# TG(18:3(6Z,9Z,12Z)/22:5(4Z,7Z,10Z,13Z,16Z)/22:2(13Z,16Z))

Organism: Homo sapiens
Source: Harmonizome dataset HMDB Metabolites of Enzymes
Set type: metabolite
Association: protein-metabolite associations by manual literature curation
Measurement: association by literature curation

Genes (34):
MGLL, CETP, PNLIP, APOE, CES1, LIPE, PNLIPRP2, LPL, PNLIPRP1, MOGAT1, MTTP, PNPLA4, DGAT2, PNPLA3, APOB, LIPC, SLC27A1, LIPA, CD36, APOA5, MOGAT2, CPT1B, LIPF, APOC3, CPT1A,
CEL, PLB1, MOGAT3, P4HB, LIPG, CPT2, APOA1, APOA4, DGAT1

Link: http://www.hmdb.ca/metabolites/HMDB53157
